Organism: Arabidopsis thaliana
Source: Gene Ontology annotations
Aspect: molecular function
Evidence codes: IBA biological aspect of ancestor; IEA electronic annotation; ISS sequence or structural similarity

Genes annotated directly (3):
- AT3G01850 (Aldolase-type TIM barrel family protein): enables, IEA
- RPE (D-ribulose-5-phosphate-3-epimerase): enables, IEA; ISS; IBA
- AT1G63290 (Aldolase-type TIM barrel family protein): enables, IEA; IBA

GO term: D-ribulose-phosphate 3-epimerase activity
Catalysis of the reaction: D-ribulose 5-phosphate = D-xylulose 5-phosphate.
Identifier: GO:0004750
Parent terms: is a racemase and epimerase activity, acting on carbohydrates and derivatives
